# DNA Double-Strand Break Repair R-HSA-5693532

Organism: Homo sapiens
Source: Enrichr library Reactome 2022
Set type: genes taking part in a curated pathway
Resource: https://reactome.org/download-data

Genes (149):
- PARP1 (poly(ADP-ribose) polymerase 1)
- RTEL1 (regulator of telomere elongation helicase 1)
- BABAM1 (BRISC and BRCA1 A complex member 1)
- ATRIP (ATR interacting protein)
- BRIP1 (BRCA1 interacting DNA helicase 1)
- RNF4 (ring finger protein 4)
- KPNA2 (karyopherin subunit alpha 2)
- POLE (DNA polymerase epsilon, catalytic subunit)
- H2BC17 (H2B clustered histone 17)
- RNF8 (ring finger protein 8)
- RFC3 (replication factor C subunit 3)
- MAPK8 (mitogen-activated protein kinase 8)
- DCLRE1C (DNA cross-link repair 1C)
- TP53BP1 (tumor protein p53 binding protein 1)
- H2BC1 (H2B clustered histone 1)
- XRCC6 (X-ray repair cross complementing 6)
- UBE2N (ubiquitin conjugating enzyme E2 N)
- APBB1 (amyloid beta precursor protein binding family B member 1)
- PPP4C (protein phosphatase 4 catalytic subunit)
- PRKDC (protein kinase, DNA-activated, catalytic subunit)
- TDP2 (tyrosyl-DNA phosphodiesterase 2)
- UBE2V2 (ubiquitin conjugating enzyme E2 V2)
- XRCC5 (X-ray repair cross complementing 5)
- H2BC12L (H2B clustered histone 12 like)
- POLE2 (DNA polymerase epsilon 2, accessory subunit)
- CCNA1 (cyclin A1)
- EME2 (essential meiotic structure-specific endonuclease subunit 2)
- XRCC3 (X-ray repair cross complementing 3)
- H2BC11 (H2B clustered histone 11)
- POLD3 (DNA polymerase delta 3, accessory subunit)
- SPIDR (scaffold protein involved in DNA repair)
- CCNA2 (cyclin A2)
- H2BC15 (H2B clustered histone 15)
- SUMO2 (small ubiquitin like modifier 2)
- FEN1 (flap structure-specific endonuclease 1)
- ERCC4 (ERCC excision repair 4, endonuclease catalytic subunit)
- RAD51 (RAD51 recombinase)
- POLD1 (DNA polymerase delta 1, catalytic subunit)
- BARD1 (BRCA1 associated RING domain 1)
- RMI2 (RecQ mediated genome instability 2)
- H2BC4 (H2B clustered histone 4)
- RAD9A (RAD9 checkpoint clamp component A)
- BABAM2 (BRISC and BRCA1 A complex member 2)
- HUS1 (HUS1 checkpoint clamp component)
- PARP2 (poly(ADP-ribose) polymerase 2)
- H3-4 (H3.4 histone, cluster member)
- MUS81 (MUS81 structure-specific endonuclease subunit)
- SLX1A (structure-specific endonuclease subunit SLX1A)
- PCNA (proliferating cell nuclear antigen)
- UIMC1 (ubiquitin interaction motif containing 1)
- EME1 (essential meiotic structure-specific endonuclease 1)
- RFC2 (replication factor C subunit 2)
- POLK (DNA polymerase kappa)
- EXO1 (exonuclease 1)
- TIPIN (TIMELESS interacting protein)
- EYA3 (EYA transcriptional coactivator and phosphatase 3)
- SLX4 (SLX4 structure-specific endonuclease subunit)
- CLSPN (claspin)
- KDM4A (lysine demethylase 4A)
- ABL1 (ABL proto-oncogene 1, non-receptor tyrosine kinase)
- PAXIP1 (PAX interacting protein 1)
- CDK2 (cyclin dependent kinase 2)
- RAD51D (RAD51 paralog D)
- LIG4 (DNA ligase 4)
- TDP1 (tyrosyl-DNA phosphodiesterase 1)
- LRIG3 (leucine rich repeats and immunoglobulin like domains 3)
- EYA4 (EYA transcriptional coactivator and phosphatase 4)
- H2BC13 (H2B clustered histone 13)
- EYA1 (EYA transcriptional coactivator and phosphatase 1)
- H2BC5 (H2B clustered histone 5)
- PALB2 (partner and localizer of BRCA2)
- SLC19A1 (solute carrier family 19 member 1)
- H2AX (H2A.X variant histone)
- POLD4 (DNA polymerase delta 4, accessory subunit)
- KAT5 (lysine acetyltransferase 5)
- H2BC12 (H2B clustered histone 12)
- UBB (ubiquitin B)
- H2BC3 (H2B clustered histone 3)
- RPS27A (ribosomal protein S27a)
- MDC1 (mediator of DNA damage checkpoint 1)
- TP53 (tumor protein p53)
- SEM1 (SEM1 26S proteasome subunit)
- PPP5C (protein phosphatase 5 catalytic subunit)
- ATM (ATM serine/threonine kinase)
- POLM (DNA polymerase mu)
- PIAS4 (protein inhibitor of activated STAT 4)
- RAD51C (RAD51 paralog C)
- EYA2 (EYA transcriptional coactivator and phosphatase 2)
- H2BC26 (H2B clustered histone 26)
- XRCC1 (X-ray repair cross complementing 1)
- POLE4 (DNA polymerase epsilon 4, accessory subunit)
- POLE3 (DNA polymerase epsilon 3, accessory subunit)
- POLH (DNA polymerase eta)
- MRE11 (MRE11 double strand break repair nuclease)
- POLR1A (RNA polymerase I subunit A)
- H2BC9 (H2B clustered histone 9)
- WRN (WRN RecQ like helicase)
- RAD52 (RAD52 DNA repair protein)
- SMARCA5 (SNF2 related chromatin remodeling ATPase 5)
- NSD2 (nuclear receptor binding SET domain protein 2)
- LRIF1 (ligand dependent nuclear receptor interacting factor 1)
- POLL (DNA polymerase lambda)
- SERPINA2 (serpin family A member 2 (gene/pseudogene))
- UBA52 (ubiquitin A-52 residue ribosomal protein fusion product 1)
- TIMELESS (timeless circadian regulator)
- BRCA2 (BRCA2 DNA repair associated)
- BRCC3 (BRCA1/BRCA2-containing complex subunit 3)
- TOP3A (DNA topoisomerase III alpha)
- RPA3 (replication protein A3)
- XRCC4 (X-ray repair cross complementing 4)
- ARTN (artemin)
- POLR1B (RNA polymerase I subunit B)
- RMI1 (RecQ mediated genome instability 1)
- RHNO1 (RAD9-HUS1-RAD1 interacting nuclear orphan 1)
- RBBP8 (RB binding protein 8, endonuclease)
- XRCC2 (X-ray repair cross complementing 2)
- CHEK2 (checkpoint kinase 2)
- DNA2 (DNA replication helicase/nuclease 2)
- ABRAXAS1 (abraxas 1, BRCA1 A complex subunit)
- TOPBP1 (DNA topoisomerase II binding protein 1)
- POLD2 (DNA polymerase delta 2, accessory subunit)
- NHEJ1 (non-homologous end joining factor 1)
- CHEK1 (checkpoint kinase 1)
- RNF168 (ring finger protein 168)
- H2BC14 (H2B clustered histone 14)
- GEN1 (GEN1 structure-specific endonuclease)
- RAD51AP1 (RAD51 associated protein 1)
- SUMO1 (small ubiquitin like modifier 1)
- RRAD (RRAD, Ras related glycolysis inhibitor and calcium channel regulator)
- KDM4B (lysine demethylase 4B)
- RAD51B (RAD51 paralog B)
- UBE2I (ubiquitin conjugating enzyme E2 I)
- RAD9B (RAD9 checkpoint clamp component B)
- UBC (ubiquitin C)
- RAD17 (RAD17 checkpoint clamp loader component)
- BRCA1 (BRCA1 DNA repair associated)
- BAZ1B (bromodomain adjacent to zinc finger domain 1B)
- PPP4R2 (protein phosphatase 4 regulatory subunit 2)
- RFC5 (replication factor C subunit 5)
- UBXN1 (UBX domain protein 1)
- HERC2 (HECT and RLD domain containing E3 ubiquitin protein ligase 2)
- BLM (BLM RecQ like helicase)
- SIRT6 (sirtuin 6)
- H2BC21 (H2B clustered histone 21)
- CNKSR3 (CNKSR family member 3)
- RFC4 (replication factor C subunit 4)
- ERCC1 (ERCC excision repair 1, endonuclease non-catalytic subunit)
- H4C15 (H4 clustered histone 15)
- RAD50 (RAD50 double strand break repair protein)
